Organism: Homo sapiens
Source: miEAA, NPInter mature

microRNAs (9):
- hsa-miR-455-3p
- hsa-miR-552-3p
- hsa-miR-125a-3p
- hsa-miR-1273c
- hsa-miR-149-3p
- hsa-miR-650
- hsa-miR-330-3p
- hsa-miR-1180-3p
- hsa-miR-3192-5p

microRNA set: USP5
